Cell type: Neuroendocrine cells
Species: Mus musculus
Database: PanglaoDB
Organ: Brain
Germ layer: Ectoderm

Canonical markers (4):
- Npy (neuropeptide Y)
- Prss12 (serine protease 12 neurotrypsin (motopsin))
- Cck (cholecystokinin)
- Sst (somatostatin)

Other markers (23):
Abhd2, Arhgdig, Atxn1, Ccdc85c, Clasp2, Cxcl14, Dpf1, Dusp26, Fxyd7, Gpr88, Grm5, Mrtfb, Negr1, Nkx2-2, Nrgn, Pde10a, Penk, Ppp1r1b, Scn2b, Serpini1, Sfxn5, Spock1, Tac1
